# Abnormal Plasmacytoid Dendritic Cell Physiology MP:0008769

Organism: Mus musculus
Source: Enrichr library MGI Mammalian Phenotype Level 4 2024
Set type: genes associated with a phenotype
Resource: http://www.informatics.jax.org/

Genes (10):
Cgas Chi3l1 Il21r Pacsin1 Slamf9 Sting1 Tank Tlr7 Tlr9 Zdhhc2
